reprogramming
Homo sapiens, Harmonizome dataset GeneRIF Biological Term Annotations

Set type: biological term
Association: gene-biological term associations from literature-supported statements describing functions of genes
Measurement: association by literature curation

Genes (114):
SLC2A4, MUC4, IFNG, IGF2, ZFP42, MYOD1, PARP1, TNFSF13B, ATM, HOTAIR, GJA1, MIR367, LATS2, MFGE8, IDO1, KDM6B, MBNL2, UTF1, GATA2, CREB1, SIRT1, SQSTM1, RUNX1T1, AKT1, WNT5A,
SALL4, NPM1, TP63, DNMT1, SOX2, TRAP1, STK11, ALK, NANOG, DPPA3, MAFA, EZH2, SMAD2, KDM4C, MET, KMT2A, AICDA, KDM6A, KDM2B, TGFB1, H4C16, RARG, GLIS1, MCL1, MYC,
TERT, FGF4, ITGAM, KLF4, MLXIPL, PRTN3, RAB1A, PIGR, MIR372, SHPK, EPAS1, RBL2, HIF1A, EPCAM, RUNX1, GATA4, MIR1290, EED, NR5A2, CRYAB, SUZ12, ARRB1, PLK1, POU5F1, PKM,
FLT4, SMAD3, YBX1, MIR302A, GPR183, NLRP7, CDKN2A, LIF, SIN3B, CRIPTO, CCNA1, GLI1, PROX1, IL18, HRAS, RCOR2, MIR106A, KDM8, TP53, GLS, CEACAM1, PAX5, TBX5, ANXA6, HECTD2,
ASF1A, MIR221, KDR, IDH1, DICER1, MEF2C, CDH1, FOXP3, KRAS, IFNLR1, MBNL1, SIN3A, NEUROG3, FGF2
